Organism: Mus musculus
Source: RegNetwork

Targets (44):
Dcp2 Eif4a3 Eif4g1 Etf1 Fau Gspt1 Gspt2 Magoh Ncbp1 Ncbp2 Nmd3 Pabpc1 Pnrc2 Pou5f1 Ppp2r1a Ppp2r2a Pym1 Rbm8a Rpl10a Rpl18a Rpl19 Rpl23 Rpl37 Rpl37a Rpl38
Rpl3l Rpl4 Rpl5 Rpl8 Rplp0 Rplp1 Rps15 Rps17 Rps21 Rps3 Smg1 Smg5 Smg6 Smg7 Smg8 Smg9 Upf2 Upf3a Upf3b

Regulator: Upf1 (UPF1 RNA helicase and ATPase)
